Binding and Uptake of Ligands by Scavenger Receptors
Homo sapiens, Harmonizome dataset Reactome Pathways

Link: http://www.reactome.org/PathwayBrowser/#/R-HSA-2173782
Set type: pathway
Association: protein-pathway associations from curated pathways
Measurement: association by literature curation

Genes (72):
- HBB (hemoglobin subunit beta)
- APOB (apolipoprotein B)
- APOA1 (apolipoprotein A1)
- IGLV3-22 (immunoglobulin lambda variable 3-22)
- HP (haptoglobin)
- LRP1 (LDL receptor related protein 1)
- IGLV7-46 (immunoglobulin lambda variable 7-46)
- COL1A2 (collagen type I alpha 2 chain)
- IGLV2-11 (immunoglobulin lambda variable 2-11)
- IGLV1-40 (immunoglobulin lambda variable 1-40)
- HSP90B1 (heat shock protein 90 beta family member 1)
- IGLV10-54 (immunoglobulin lambda variable 10-54)
- APOE (apolipoprotein E)
- COL3A1 (collagen type III alpha 1 chain)
- IGLC2 (immunoglobulin lambda constant 2)
- IGLV8-61 (immunoglobulin lambda variable 8-61)
- IGLC6 (immunoglobulin lambda constant 6)
- ALB (albumin)
- COLEC12 (collectin subfamily member 12)
- IGLV2-23 (immunoglobulin lambda variable 2-23)
- CD36 (CD36 molecule (CD36 blood group))
- STAB2 (stabilin 2)
- IGKV1-5 (immunoglobulin kappa variable 1-5)
- IGLV3-25 (immunoglobulin lambda variable 3-25)
- IGLC1 (immunoglobulin lambda constant 1)
- IGLV5-37 (immunoglobulin lambda variable 5-37)
- COLEC11 (collectin subfamily member 11)
- MSR1 (macrophage scavenger receptor 1)
- COL4A2 (collagen type IV alpha 2 chain)
- HPX (hemopexin)
- IGLV5-45 (immunoglobulin lambda variable 5-45)
- IGLV1-44 (immunoglobulin lambda variable 1-44)
- IGLV3-12 (immunoglobulin lambda variable 3-12)
- IGLV2-18 (immunoglobulin lambda variable 2-18)
- APOL1 (apolipoprotein L1)
- COL4A1 (collagen type IV alpha 1 chain)
- IGLV3-16 (immunoglobulin lambda variable 3-16)
- IGKV4-1 (immunoglobulin kappa variable 4-1)
- SCARF1 (scavenger receptor class F member 1)
- IGLC3 (immunoglobulin lambda constant 3 (Kern-Oz+ marker))
- IGKC (immunoglobulin kappa constant)
- IGLV4-69 (immunoglobulin lambda variable 4-69)
- IGLV1-36 (immunoglobulin lambda variable 1-36)
- SCARA5 (scavenger receptor class A member 5)
- IGLV7-43 (immunoglobulin lambda variable 7-43)
- HBA1 (hemoglobin subunit alpha 1)
- CD163 (CD163 molecule)
- HSP90AA1 (heat shock protein 90 alpha family class A member 1)
- COL1A1 (collagen type I alpha 1 chain)
- SCGB3A2 (secretoglobin family 3A member 2)
- IGLV3-27 (immunoglobulin lambda variable 3-27)
- STAB1 (stabilin 1)
- IGLV11-55 (immunoglobulin lambda variable 11-55 (non-functional))
- HSPH1 (heat shock protein family H (Hsp110) member 1)
- HYOU1 (hypoxia up-regulated 1)
- IGLV4-60 (immunoglobulin lambda variable 4-60)
- IGLV2-33 (immunoglobulin lambda variable 2-33 (non-functional))
- SCARB1 (scavenger receptor class B member 1)
- IGHV7-81 (immunoglobulin heavy variable 7-81 (non-functional))
- HPR (haptoglobin-related protein)
- SAA1 (serum amyloid A1)
- CALR (calreticulin)
- AMBP (alpha-1-microglobulin/bikunin precursor)
- FTH1 (ferritin heavy chain 1)
- IGHA1 (immunoglobulin heavy constant alpha 1)
- FTL (ferritin light chain)
- MARCO (macrophage receptor with collagenous structure)
- MASP1 (MBL associated serine protease 1)
- IGLV4-3 (immunoglobulin lambda variable 4-3)
- SPARC (secreted protein acidic and cysteine rich)
- IGLC7 (immunoglobulin lambda constant 7)
- IGHA2 (immunoglobulin heavy constant alpha 2 (A2m marker))
